# GO0014069 postsynaptic density

Organism: Rattus norvegicus
Source: miEAA, miRWalk GO mature

microRNAs (8):
rno-miR-124-3p, rno-miR-132-3p, rno-miR-150-5p, rno-miR-181a-5p, rno-miR-18a-5p, rno-miR-290, rno-miR-328a-3p, rno-miR-342-3p
